# autosomal recessive nonsyndromic deafness 74

Organism: Rattus norvegicus
Source: Rat Genome Database disease ontology annotations
Evidence codes: ISO sequence orthology; ISS sequence or structural similarity

An autosomal recessive nonsyndromic deafness that has material basis in mutation in the MSRB3 gene on chromosome 12q14.

Genes annotated directly (1):
- Msrb3 (methionine sulfoxide reductase B3): ISO from OMIM; ISO from ClinVar PMID:24033266; ISS from MouseDO

Identifier: DOID:0110523
Synonyms: autosomal recessive deafness 74; AUTOSOMAL RECESSIVE NONSYNDROMIC HEARING LOSS 74; DFNB74; MSRB3-RELATED CONDITION
Parent terms: is a autosomal recessive nonsyndromic deafness
